# Fetal Development-L2-Intestine-Intestinal Epithelial Cells

Organism: Homo sapiens
Source: Enrichr library Azimuth 2023
Set type: marker genes of a cell type
Resource: https://azimuth.hubmapconsortium.org/

Genes (9):
- ARID3A (AT-rich interaction domain 3A)
- CPS1 (carbamoyl-phosphate synthase 1)
- LGALS3 (galectin 3)
- RAB11FIP1 (RAB11 family interacting protein 1)
- MALRD1 (MAM and LDL receptor class A domain containing 1)
- MYH14 (myosin heavy chain 14)
- APOA1 (apolipoprotein A1)
- HNF4A (hepatocyte nuclear factor 4 alpha)
- THRB (thyroid hormone receptor beta)
